# Increased gamma-delta T cell proportion

Organism: Homo sapiens
Source: Human Phenotype Ontology gene annotations

Abnormal increase of TCR gamma/delta positive T cells, measured as percentage of total CD3+ T cells in the blood, compared to a reference range for a given sex and age-group.

Genes with this phenotype in their diseases (3):
- LAT (linker for activation of T cells): severe combined immunodeficiency due to LAT deficiency (OMIM:617514, 3/3)
- LIG1 (DNA ligase 1): immunodeficiency 96 (OMIM:619774, 4/4)
- RAG1 (recombination activating 1): Alpha/Beta T-Cell Lymphopenia with Gamma/Delta T-Cell Expansion, Severe Cytomegalovirus Infection, and Autoimmunity (OMIM:609889, 4/4)

Identifier: HP:0500270
Synonyms: Elevated proportion of gamma-delta T cells; Increased proportion of gamma-delta T lymphocytes; Increased proportion of gamma-delta T-cells; Increased proportion of gamma-delta T-lymphocytes; Increased proportion of gammadelta T cells
Parent terms: is a Abnormal gamma-delta T cell proportion
